Organism: Homo sapiens
Source: miEAA, miRWalk GO mature

microRNAs (111):
hsa-let-7b-5p, hsa-let-7c-5p, hsa-let-7e-5p, hsa-let-7f-5p, hsa-miR-1-3p, hsa-miR-100-5p, hsa-miR-101-3p, hsa-miR-106b-5p, hsa-miR-10a-3p, hsa-miR-10a-5p, hsa-miR-10b-5p, hsa-miR-1226-3p, hsa-miR-1229-3p, hsa-miR-124-3p, hsa-miR-125a-5p, hsa-miR-125b-5p, hsa-miR-1260b, hsa-miR-128-3p, hsa-miR-1296-5p, hsa-miR-1301-3p, hsa-miR-130b-5p, hsa-miR-134-5p, hsa-miR-149-5p, hsa-miR-151a-3p, hsa-miR-151a-5p,
hsa-miR-155-5p, hsa-miR-15a-5p, hsa-miR-16-5p, hsa-miR-17-5p, hsa-miR-181a-5p, hsa-miR-182-5p, hsa-miR-183-5p, hsa-miR-185-5p, hsa-miR-186-5p, hsa-miR-188-5p, hsa-miR-18a-3p, hsa-miR-18a-5p, hsa-miR-1914-5p, hsa-miR-192-5p, hsa-miR-193b-3p, hsa-miR-196b-5p, hsa-miR-197-3p, hsa-miR-19a-3p, hsa-miR-19b-3p, hsa-miR-204-5p, hsa-miR-20a-5p, hsa-miR-21-5p, hsa-miR-214-3p, hsa-miR-215-5p, hsa-miR-219a-5p,
hsa-miR-221-3p, hsa-miR-222-3p, hsa-miR-23a-3p, hsa-miR-23b-3p, hsa-miR-24-3p, hsa-miR-25-3p, hsa-miR-26a-5p, hsa-miR-26b-5p, hsa-miR-296-3p, hsa-miR-30a-5p, hsa-miR-30b-5p, hsa-miR-30c-5p, hsa-miR-30d-5p, hsa-miR-30e-5p, hsa-miR-31-5p, hsa-miR-3181, hsa-miR-32-5p, hsa-miR-320a-3p, hsa-miR-320b, hsa-miR-324-3p, hsa-miR-324-5p, hsa-miR-326, hsa-miR-331-3p, hsa-miR-335-5p, hsa-miR-339-3p,
hsa-miR-339-5p, hsa-miR-340-5p, hsa-miR-342-5p, hsa-miR-345-5p, hsa-miR-346, hsa-miR-361-5p, hsa-miR-375-3p, hsa-miR-378a-3p, hsa-miR-3943, hsa-miR-421, hsa-miR-423-3p, hsa-miR-423-5p, hsa-miR-424-5p, hsa-miR-425-5p, hsa-miR-484, hsa-miR-501-5p, hsa-miR-505-5p, hsa-miR-615-3p, hsa-miR-629-3p, hsa-miR-642a-5p, hsa-miR-652-3p, hsa-miR-7-5p, hsa-miR-744-5p, hsa-miR-760, hsa-miR-769-3p,
hsa-miR-877-3p, hsa-miR-877-5p, hsa-miR-9-5p, hsa-miR-92a-3p, hsa-miR-92b-3p, hsa-miR-93-3p, hsa-miR-93-5p, hsa-miR-96-5p, hsa-miR-98-5p, hsa-miR-99a-5p, hsa-miR-99b-5p

microRNA set: GO0006200 atp catabolic process
